Organism: Bos taurus
Source: Gene Ontology annotations
Aspect: biological process
Evidence codes: IEA electronic annotation

Genes annotated directly (1):
- NIPBL (NIPBL cohesin loading factor): involved in, IEA

Further genes annotated to more specific terms (28):
ATP6V1B1, CHD7, EDNRA, EPHB2, HOXA1, KCNQ1, LRIG1, LRIG3, MYO3B, MYO6, NECTIN1, NECTIN3, NEUROG1, OSR1, OSR2, OTOP1, PLS1, PRKRA, SLC44A4, SOBP, SOD1, SPARC, TBX2, TFAP2A, TIFAB,
TMIE, TPRN, WHRN

GO term: ear morphogenesis
The process in which the anatomical structures of the ear are generated and organized. The ear is the sense organ in vertebrates that is specialized for the detection of sound, and the maintenance of balance. Includes the outer ear and middle ear, which collect and transmit sound waves; and the inner ear, which contains the organs of balance and (except in fish) hearing. Also includes the pinna, the visible part of the outer ear, present in some mammals.
Identifier: GO:0042471
Synonyms: hearing organ morphogenesis
Parent terms: is a embryonic organ morphogenesis; is a sensory organ morphogenesis; part of ear development
Child terms with annotated genes: inner ear morphogenesis (24); outer ear morphogenesis (2); middle ear morphogenesis (4)
